# regulation of fibroblast growth factor receptor signaling pathway (GO:0040036)

Organism: Rattus norvegicus
Source: miEAA, GO Annotations indirect mature

microRNAs (1):
- rno-miR-503-5p
